Organism: Mus musculus
Source: Rat Genome Database disease ontology annotations
Further genes annotated only to more specific terms: 401
Evidence codes: IEP expression pattern; IMP mutant phenotype; ISO sequence orthology

Genes annotated directly (3):
- Bambi (BMP and activin membrane-bound inhibitor): IEP PMID:23168040; IMP PMID:23168040
- Hoxb1 (homeobox B1): IMP PMID:26284287
- Ins2 (insulin II): ISO from CTD PMID:8660453

Disease: Ventricular Outflow Obstruction
Occlusion of the outflow tract in either the LEFT VENTRICLE or the RIGHT VENTRICLE of the heart. This may result from CONGENITAL HEART DEFECTS, predisposing heart diseases, complications of surgery, or HEART NEOPLASMS.
Identifier: DOID:9004319
Synonyms: Ventricular Outflow Obstructions
Parent terms: is a heart disease
Child terms with annotated genes: aortic valve stenosis (299); pulmonary valve stenosis (129); Right Ventricular Outflow Obstruction (1); Left Ventricular Outflow Obstruction (4)
